1700028K03Rik
Mus musculus, miEAA, miRTarBase mature

microRNAs (4):
- mmu-miR-101c
- mmu-miR-329-3p
- mmu-miR-362-3p
- mmu-miR-466i-3p
